Phenotype: decreased mature NK cell number
Species: Mus musculus
Database: Mouse Genome Informatics, Mammalian Phenotype annotations of single-gene genotypes
Description: reduction in the number of NK cells expressing the maturation marker CD11b
Identifier: MP:0013672
Synonyms: decreased mature natural killer cell number; reduced mature NK cell number
Parent terms: is a decreased NK cell number; is a abnormal mature NK cell number
Child terms with annotated genes: decreased Ly6C-positive mature NK cell number (9)

Genes whose perturbation gives this phenotype (7):
- Arpc1b (actin related protein 2/3 complex, subunit 1B): Arpc1b<tm1a(EUCOMM)Wtsi>/Arpc1b<tm1a(EUCOMM)Wtsi>
- Gm36723 (predicted gene, 36723): Gm36723<em1Flv>/Gm36723<em1Flv> PMID:28930659; Gm36723<em3Flv>/Gm36723<em3Flv> PMID:28930659
- Gmds (GDP-mannose 4, 6-dehydratase): Gmds<tm1a(KOMP)Wtsi>/Gmds<tm1a(KOMP)Wtsi>
- H2-Q10 (histocompatibility 2, Q region locus 10): H2-Q10<tm1.1(KOMP)Mbp>/H2-Q10<tm1.1(KOMP)Mbp> PMID:30537346
- Il18bp (interleukin 18 binding protein): Il18bp<tm1(KOMP)Vlcg>/Il18bp<tm1(KOMP)Vlcg> PMID:28900426
- Kctd9 (potassium channel tetramerisation domain containing 9): Kctd9<em1Beij>/Kctd9<em1Beij> PMID:31024568
- Spink14 (serine peptidase inhibitor, Kazal type 14): Spink14<tm1e(KOMP)Wtsi>/Spink14<tm1e(KOMP)Wtsi>

Further genes annotated to more specific terms (7):
- Bach2 (BTB and CNC homology, basic leucine zipper transcription factor 2)
- Cog6 (component of oligomeric golgi complex 6)
- Dph6 (diphthamine biosynthesis 6)
- Prkab1 (protein kinase, AMP-activated, beta 1 non-catalytic subunit)
- Rwdd1 (RWD domain containing 1)
- Sik3 (SIK family kinase 3)
- Tent5a (terminal nucleotidyltransferase 5A)
